Structure: forelimb digit 5 epidermis
Species: Mus musculus
Database: Alliance of Genome Resources curated wild-type expression
Identifier: EMAPA:18089
Parent terms: part of forelimb digit 5 skin; part of forelimb digit epidermis
Aspect: anatomical structure

Genes expressed here (1):
- Daam2 (dishevelled associated activator of morphogenesis 2): (TS22, RNA in situ) PMID:15533824
